# Narrow nasal bridge

Organism: Homo sapiens
Source: Human Phenotype Ontology gene annotations

Decreased width of the bony bridge of the nose.

Genes with this phenotype in their diseases (53):
- HNRNPR (heterogeneous nuclear ribonucleoprotein R): neurodevelopmental disorder with dysmorphic facies and skeletal and brain abnormalities (OMIM:620073, 1/4)
- MAGEL2 (MAGE family member L2): Schaaf-Yang syndrome (ORPHA:398069, occasional); Prader-Willi syndrome (OMIM:176270, frequent)
- NFIB (nuclear factor I B): macrocephaly, acquired, with impaired intellectual development (OMIM:618286)
- NONO (non-POU domain containing octamer binding): Macrocephaly-intellectual disability-left ventricular non compaction syndrome (ORPHA:466791, frequent); intellectual developmental disorder, X-linked, syndromic 34 (OMIM:300967, 3/3)
- CRIPTO (cripto, EGF-CFC family member): Microform holoprosencephaly (ORPHA:280200, frequent)
- MMP2 (matrix metallopeptidase 2): multicentric osteolysis, nodulosis, and arthropathy (OMIM:259600)
- CREBBP (CREB binding lysine acetyltransferase): Menke-Hennekam syndrome 1 (OMIM:618332, 5/21)
- HERC2 (HECT and RLD domain containing E3 ubiquitin protein ligase 2): Prader-Willi syndrome (OMIM:176270, frequent)
- SNORD115-1 (small nucleolar RNA, C/D box 115-1): Prader-Willi syndrome (OMIM:176270, frequent)
- SUFU (SUFU negative regulator of hedgehog signaling): Microform holoprosencephaly (ORPHA:280200, frequent)
- PAX3 (paired box 3): Waardenburg syndrome type 3 (ORPHA:896, very frequent)
- DLL1 (delta like canonical Notch ligand 1): Microform holoprosencephaly (ORPHA:280200, frequent)
- SMARCA2 (SWI/SNF related BAF chromatin remodeling complex subunit ATPase 2): intellectual disability-sparse hair-brachydactyly syndrome (OMIM:601358, 1/3); Nicolaides-Baraitser syndrome (ORPHA:3051, frequent)
- MKRN3 (makorin ring finger protein 3): Prader-Willi syndrome (OMIM:176270, frequent)
- COG4 (component of oligomeric golgi complex 4): microcephalic osteodysplastic dysplasia, Saul-Wilson type (OMIM:618150, 8/14); Microcephalic osteodysplastic dysplasia, Saul-Wilson type (ORPHA:85172, very frequent)
- MKRN3-AS1 (MKRN3 antisense RNA 1): Prader-Willi syndrome (OMIM:176270, frequent)
- PPP1R21 (protein phosphatase 1 regulatory subunit 21): neurodevelopmental disorder with hypotonia, facial dysmorphism, and brain abnormalities (OMIM:619383, 2/6)
- DISP1 (dispatched RND transporter family member 1): Microform holoprosencephaly (ORPHA:280200, frequent)
- PTCH1 (patched 1): Microform holoprosencephaly (ORPHA:280200, frequent)
- FOXH1 (forkhead box H1): Microform holoprosencephaly (ORPHA:280200, frequent)
- GAS1 (growth arrest specific 1): Microform holoprosencephaly (ORPHA:280200, frequent)
- FGFR1 (fibroblast growth factor receptor 1): Microform holoprosencephaly (ORPHA:280200, frequent)
- SMARCA4 (SWI/SNF related BAF chromatin remodeling complex subunit ATPase 4): intellectual disability, autosomal dominant 16 (OMIM:614609, 2/11)
- GJA1 (gap junction protein alpha 1): Oculodentodigital dysplasia (ORPHA:2710, very frequent); oculodentodigital dysplasia (OMIM:164200)
- SNHG14 (small nucleolar RNA host gene 14): Prader-Willi syndrome (OMIM:176270, frequent)
- SHH (sonic hedgehog signaling molecule): Microform holoprosencephaly (ORPHA:280200, frequent)
- SIX3 (SIX homeobox 3): Microform holoprosencephaly (ORPHA:280200, frequent)
- KCNK9 (potassium two pore domain channel subfamily K member 9): Birk-Barel syndrome (ORPHA:166108, frequent)
- NPAP1 (nuclear pore associated protein 1): Prader-Willi syndrome (OMIM:176270, frequent)
- GLI2 (GLI family zinc finger 2): Microform holoprosencephaly (ORPHA:280200, frequent)
- EP300 (EP300 lysine acetyltransferase): Menke-Hennekam Syndrome 2 (OMIM:618333, 1/2)
- SRCAP (Snf2 related CREBBP activator protein): Floating-Harbor syndrome (ORPHA:2044, occasional)
- MDM2 (MDM2 proto-oncogene): lessel-kubisch syndrome (OMIM:618681, 1/1)
- PORCN (porcupine O-acyltransferase): focal dermal hypoplasia (OMIM:305600); Focal dermal hypoplasia (ORPHA:2092, frequent)
- ZIC2 (Zic family zinc finger 2): Microform holoprosencephaly (ORPHA:280200, frequent)
- FGF8 (fibroblast growth factor 8): Microform holoprosencephaly (ORPHA:280200, frequent)
- NODAL (nodal growth differentiation factor): Microform holoprosencephaly (ORPHA:280200, frequent)
- SIM1 (SIM bHLH transcription factor 1): SIM1-related Prader-Willi-like syndrome (ORPHA:398079, occasional)
- KCNJ6 (potassium inwardly rectifying channel subfamily J member 6): Keppen-Lubinsky syndrome (ORPHA:435628, frequent); Keppen-Lubinsky syndrome (OMIM:614098, 1/3)
- BMPR1B (bone morphogenetic protein receptor type 1B): Fibular aplasia-complex brachydactyly syndrome (ORPHA:2639, very frequent)
- CDON (cell adhesion associated, oncogene regulated): Microform holoprosencephaly (ORPHA:280200, frequent)
- SNRPN (small nuclear ribonucleoprotein polypeptide N): Prader-Willi syndrome due to translocation (ORPHA:177907, occasional)
- RECQL4 (RecQ like helicase 4): Baller-Gerold syndrome (ORPHA:1225, occasional)
- RNF13 (ring finger protein 13): developmental and epileptic encephalopathy, 73 (OMIM:618379, 1/3); RNF13-related severe early-onset epileptic encephalopathy (ORPHA:544503, frequent)
- NDP (norrin cystine knot growth factor NDP): Norrie disease (ORPHA:649, very frequent)
- GDF5 (growth differentiation factor 5): Fibular aplasia-complex brachydactyly syndrome (ORPHA:2639, very frequent)
- RNU2-2 (RNA, U2 small nuclear 2): developmental and epileptic encephalopathy 119 (OMIM:621304, 1/1)
- PWAR1 (Prader Willi/Angelman region RNA 1): Prader-Willi syndrome (OMIM:176270, frequent)
- RNU4ATAC (RNA, U4atac small nuclear): Roifman syndrome (ORPHA:353298, frequent)
- MED12 (mediator complex subunit 12): intellectual developmental disorder, X-linked, syndromic, Lujan-Fryns type (OMIM:309520)
- SNORD116-1 (small nucleolar RNA, C/D box 116-1): Prader-Willi syndrome (OMIM:176270, frequent)
- TGIF1 (TGFB induced factor homeobox 1): Microform holoprosencephaly (ORPHA:280200, frequent)
- PWRN1 (Prader-Willi region non-protein coding RNA 1): Prader-Willi syndrome (OMIM:176270, frequent)

Identifier: HP:0000446
Synonyms: Narrow bridge of nose; Narrow nasal root; Nasal Bridge, Narrow; Nasal bridge, thin
Parent terms: is a Abnormal nasal bridge morphology
